Organism: Homo sapiens
Source: Harmonizome dataset NURSA Protein Complexes
Set type: protein complex
Association: protein-protein complex associations by identification of protein in complex recovered using IP-MS
Measurement: protein complex by immuno-precipitation followed by mass spectrometry

Genes (66):
AHNAK BABAM1 BLOC1S4 C4A CCAR2 CCDC25 CDC42BPG CDC5L DCD DDX21 DDX5 DKC1 EXOSC10 FLNA FYCO1 GNL3 HNRNPM HNRNPU HSP90AB1 HSPA1A HSPA1L HSPA5 HSPA6 HSPA8 KHDRBS1
KIDINS220 KPNA1 KPNA2 LMNA MAD1L1 MATR3 MKI67 MROH1 MTREX NOLC1 NOP2 NOP56 NPM1 NUCLEOLIN NUMA1 OCRL PBRM1 PCBP2 PRKDC PTBP1 RAB3GAP1 RBM28 RFX3 RUVBL1 RUVBL2
SH3GLB2 SMARCE1 TBC1D21 TCOF1 TOP1 TOP2A TOP2B TRIM21 TRIM28 TUBA1C TUBB TUBB4B U2AF1 USP28 WRNIP1 WTAP

Set: SC-15402 (MKI67)
